# PMC2757648__F3

Organism: Homo sapiens
Source: Harmonizome dataset PFOCR Pathway Figure Associations 2023
Set type: pathway

Interferon response genes are coordinately upregulated relative to the rs17445836[G] allele of IRF8 (Pathway Figure Optical Character Recognition, )

Genes (29):
PIN1, S100A8, LILRA2, PML, IRF7, MX2, SPI1, AGER, AOAH, LRCH4, S100A9, MXD1, IFNA2, TLR9, SOCS1, IFIH1, CTSS, SMAD3, IFIT2, IFNAR1, NCF2, INHBA, CHUK, TLR4, GPR65,
CSF1R, IFIT1, IRF5, GLI1

Study: PMC2757648
Link: https://pfocr.wikipathways.org/figures/PMC2757648__F3.html
